Ebola virus infection in host
Homo sapiens, Harmonizome dataset WikiPathways Pathways 2024

Link: https://www.wikipathways.org/pathways/WP4217.html
Set type: pathway
Association: protein-pathway associations from curated pathways
Measurement: association by literature curation

Genes (129):
- ACTB (actin beta)
- ACTG1 (actin gamma 1)
- ACTN1 (actinin alpha 1)
- ACTN4 (actinin alpha 4)
- ADAM17 (ADAM metallopeptidase domain 17)
- AKT1 (AKT serine/threonine kinase 1)
- ASGR1 (asialoglycoprotein receptor 1)
- AXL (AXL receptor tyrosine kinase)
- BST2 (bone marrow stromal cell antigen 2)
- C1QBP (complement C1q binding protein)
- CAV1 (caveolin 1)
- CAV2 (caveolin 2)
- CAV3 (caveolin 3)
- CD209 (CD209 molecule)
- CD300A (CD300a molecule)
- CDC42 (cell division cycle 42)
- CLEC10A (C-type lectin domain containing 10A)
- CLEC4G (C-type lectin domain family 4 member G)
- CLEC4M (C-type lectin domain family 4 member M)
- CLEC6A (C-type lectin domain containing 6A)
- CLTA (clathrin light chain A)
- CLTB (clathrin light chain B)
- CLTC (clathrin heavy chain)
- CLTCL1 (clathrin heavy chain like 1)
- CREBBP (CREB binding lysine acetyltransferase)
- CTSB (cathepsin B)
- CTSL (cathepsin L)
- DAB2IP (DAB2 interacting protein)
- EGFR (epidermal growth factor receptor)
- EIF2AK2 (eukaryotic translation initiation factor 2 alpha kinase 2)
- EIF2S1 (eukaryotic translation initiation factor 2 subunit alpha)
- EP300 (EP300 lysine acetyltransferase)
- EPS15 (epidermal growth factor receptor pathway substrate 15)
- FLNA (filamin A)
- FLNB (filamin B)
- FLNC (filamin C)
- FOLR1 (folate receptor alpha)
- GAS6 (growth arrest specific 6)
- GSN (gelsolin)
- HAVCR1 (hepatitis A virus cellular receptor 1)
- HAVCR2 (hepatitis A virus cellular receptor 2)
- HLA-A (major histocompatibility complex, class I, A)
- HLA-B (major histocompatibility complex, class I, B)
- HLA-C (major histocompatibility complex, class I, C)
- HLA-DMA (major histocompatibility complex, class II, DM alpha)
- HLA-DMB (major histocompatibility complex, class II, DM beta)
- HLA-DOA (major histocompatibility complex, class II, DO alpha)
- HLA-DOB (major histocompatibility complex, class II, DO beta)
- HLA-DPA1 (major histocompatibility complex, class II, DP alpha 1)
- HLA-DPB1 (major histocompatibility complex, class II, DP beta 1)
- HLA-DQA1 (major histocompatibility complex, class II, DQ alpha 1)
- HLA-DQA2 (major histocompatibility complex, class II, DQ alpha 2)
- HLA-DQB1 (major histocompatibility complex, class II, DQ beta 1)
- HLA-DQB2 (major histocompatibility complex, class II, DQ beta 2)
- HLA-DRA (major histocompatibility complex, class II, DR alpha)
- HLA-DRB1 (major histocompatibility complex, class II, DR beta 1)
- HLA-DRB5 (major histocompatibility complex, class II, DR beta 5)
- HLA-E (major histocompatibility complex, class I, E)
- HLA-F (major histocompatibility complex, class I, F)
- HLA-G (major histocompatibility complex, class I, G)
- ICAM2 (intercellular adhesion molecule 2)
- ICAM3 (intercellular adhesion molecule 3)
- IGF1R (insulin like growth factor 1 receptor)
- IKBKE (inhibitor of nuclear factor kappa B kinase subunit epsilon)
- IL4 (interleukin 4)
- IQGAP1 (IQ motif containing GTPase activating protein 1)
- IRF3 (interferon regulatory factor 3)
- IRF7 (interferon regulatory factor 7)
- ITGA1 (integrin subunit alpha 1)
- ITGA2 (integrin subunit alpha 2)
- ITGA3 (integrin subunit alpha 3)
- ITGA4 (integrin subunit alpha 4)
- ITGA5 (integrin subunit alpha 5)
- ITGA6 (integrin subunit alpha 6)
- ITGAV (integrin subunit alpha V)
- ITGB1 (integrin subunit beta 1)
- ITGB3 (integrin subunit beta 3)
- KPNA1 (karyopherin subunit alpha 1)
- MAPK1 (mitogen-activated protein kinase 1)
- MAPK3 (mitogen-activated protein kinase 3)
- MBL2 (mannose binding lectin 2)
- MERTK (MER proto-oncogene, tyrosine kinase)
- MFGE8 (milk fat globule EGF and factor V/VIII domain containing)
- NEDD4 (NEDD4 E3 ubiquitin protein ligase)
- NFKB1 (nuclear factor kappa B subunit 1)
- NFKB2 (nuclear factor kappa B subunit 2)
- NPC1 (NPC intracellular cholesterol transporter 1)
- NPC2 (NPC intracellular cholesterol transporter 2)
- PAK1 (p21 (RAC1) activated kinase 1)
- PIK3CA (phosphatidylinositol-4,5-bisphosphate 3-kinase catalytic subunit alpha)
- PIK3CB (phosphatidylinositol-4,5-bisphosphate 3-kinase catalytic subunit beta)
- PIK3CD (phosphatidylinositol-4,5-bisphosphate 3-kinase catalytic subunit delta)
- PIK3R1 (phosphoinositide-3-kinase regulatory subunit 1)
- PIK3R2 (phosphoinositide-3-kinase regulatory subunit 2)
- PIK3R3 (phosphoinositide-3-kinase regulatory subunit 3)
- PRKRA (protein activator of interferon induced protein kinase EIF2AK2)
- RAB5A (RAB5A, member RAS oncogene family)
- RAB7A (RAB7A, member RAS oncogene family)
- RAB9A (RAB9A, member RAS oncogene family)
- RAC1 (Rac family small GTPase 1)
- RASA2 (RAS p21 protein activator 2)
- REL (REL proto-oncogene, NF-kB subunit)
- RELA (RELA proto-oncogene, NF-kB subunit)
- RELB (RELB proto-oncogene, NF-kB subunit)
- RFC1 (replication factor C subunit 1)
- RHOA (ras homolog family member A)
- RHOB (ras homolog family member B)
- RHOC (ras homolog family member C)
- RIGI (RNA sensor RIG-I)
- SCIN (scinderin)
- SOCS3 (suppressor of cytokine signaling 3)
- STAT1 (signal transducer and activator of transcription 1)
- TBK1 (TANK binding kinase 1)
- TFAP2A (transcription factor AP-2 alpha)
- TIAM1 (TIAM Rac1 associated GEF 1)
- TIMD4 (T cell immunoglobulin and mucin domain containing 4)
- TLR4 (toll like receptor 4)
- TOP1 (DNA topoisomerase I)
- TPCN2 (two pore segment channel 2)
- TSG101 (tumor susceptibility 101)
- TYRO3 (TYRO3 protein tyrosine kinase)
- VAV2 (vav guanine nucleotide exchange factor 2)
- VPS11 (VPS11 core subunit of CORVET and HOPS complexes)
- VPS16 (VPS16 core subunit of CORVET and HOPS complexes)
- VPS18 (VPS18 core subunit of CORVET and HOPS complexes)
- VPS33A (VPS33A core subunit of CORVET and HOPS complexes)
- VPS39 (VPS39 subunit of HOPS complex)
- VPS41 (VPS41 subunit of HOPS complex)
- VPS4A (vacuolar protein sorting 4 homolog A)
